microRNA: gga-miR-135a-3-3p
Species: Gallus gallus
Database: miRDB v6.0
Method: targets predicted by MirTarget, scored from 50 to 100; a score above 80 is most likely real

Predicted targets, score 80 to 90 (14):
USP35 KLF5L FAM114A1 RASSF2 SYN3 BRCC3 CAPN1 CLIC2 CCDC174 GATC ETF1 MPZL1 HNRNPR COL19A1

Predicted targets, score 90 to 100 (4):
- CBR4 (carbonyl reductase 4)
- CFAP90 (cilia and flagella associated protein 90)
- STAC (SH3 and cysteine rich domain)
- NSMCE1 (NSE1 homolog, SMC5-SMC6 complex component)

Transcript models since retired from RefSeq, score 80 or more (16):
XM_015280870, XM_015285654, XM_004934392, XM_015285370, XM_015280413, XM_015278565, XM_003642995, XM_015285653, XM_015297543, XM_004940450, XM_015284806, XM_015297546, XM_004948400, XM_015297545, XM_015280412, XM_015278566
